# positive regulation of type B pancreatic cell proliferation

Organism: Homo sapiens
Source: Gene Ontology annotations
Aspect: biological process
Evidence codes: IDA direct assay; IEA electronic annotation

Any process that activates or increases the frequency, rate or extent of type B pancreatic cell proliferation.

Genes annotated directly (2):
- CARTPT (CART prepropeptide): involved in, IEA
- PTPRN (protein tyrosine phosphatase receptor type N): involved in, IDA PMID:18178618

Identifier: GO:1904692
Synonyms: positive regulation of pancreatic B cell proliferation; positive regulation of pancreatic beta cell proliferation; up regulation of pancreatic B cell proliferation; up regulation of pancreatic beta cell proliferation; up regulation of type B pancreatic cell proliferation; up-regulation of pancreatic B cell proliferation
Parent terms: is a positive regulation of epithelial cell proliferation; is a regulation of type B pancreatic cell proliferation
Regulates: positively regulates type B pancreatic cell proliferation
